Organism: Aspergillus nidulans FGSC A4
Source: Gene Ontology annotations
Aspect: molecular function
Evidence codes: IEA electronic annotation

Genes annotated directly (1):
- ANIA_07554 (oxidative DNA demethylase): enables, IEA

GO term: oxygen sensor activity
Binding to and responding, e.g. by conformational change, to changes in the cellular level of oxygen (O2).
Identifier: GO:0019826
Parent terms: is a molecular sensor activity
